Organism: Homo sapiens
Source: Enrichr library Rare Diseases AutoRIF ARCHS4 Predictions
Set type: genes associated with a disease
Resource: https://amp.pharm.mssm.edu/geneshot/

Genes (200):
ABL1, ACIN1, ACTN4, AKT1, AKT1S1, ANKRD52, AP2B1, AP3D1, APP, ARFGAP1, ARHGAP35, ARHGEF11, ARHGEF17, ATN1, ATRN, ATXN7L3, B4GALT2, BAG6, BCAR1, BLTP2, BOK, CARM1, CCAR2, CD81, CDC42BPB,
CDC42EP1, CDK16, CENPB, CEP170B, CHD4, CHPF, CLPTM1, CLTC, CLUH, CNOT12, CRTAP, CTIF, CTNNA1, CTNND1, CYFIP1, DAB2IP, DAG1, DCTN1, DDB1, DOCK1, DVL3, DYNC1H1, EEF2, EIF3B, EIF4G1,
EPB41L2, EPHB4, ERF, FAM168B, FBXL19, FKBP10, FSTL1, FUBP3, GALNT2, GANAB, GBF1, GCN1, GIPC1, GLUD1, GNB1, GPC1, GPR107, GTF3C1, HCFC1, HDGF, HDLBP, HNRNPL, HNRNPUL1, HS6ST1, HTT,
HUWE1, ICMT, ILF3, INCENP, INPPL1, INTS1, IPO7, ITGB5, KDM5C, KHSRP, KIF1C, KIRREL1, KPNB1, LAMB1, LAMB2, LAMC1, LARP1, LLGL1, LMNB2, LRP1, LRP5, LRRC59, LSS, LZTS2, MAP4,
MEGF8, MINK1, MLEC, MLLT1, MOGS, MPRIP, MRC2, MTCL2, MTSS2, MYO1C, NACC1, NACC2, NCOR2, NDST1, NFE2L1, NIBAN2, NID1, NLGN2, NOMO1, NOMO2, NOP9, NT5DC2, P4HB, PC, PIK3R2,
PIP5K1A, PKM, PLCG1, PLOD1, PLXNA1, PLXNB2, POLR2A, PRPF19, PRPF8, PRRC2A, PRRC2B, PSMD3, PTBP1, PTK7, PTMS, PTPA, PTPN11, PTPN23, PTPRK, PTPRS, RAB11FIP5, RAD23B, RAI1, RANGAP1, RRBP1,
SASH1, SBF1, SCAF1, SCRIB, SEC61A1, SELENON, SENP3, SERPINH1, SH3BP4, SH3PXD2A, SH3PXD2B, SKI, SLC12A4, SLC39A14, SLC39A7, SLC4A2, SMG5, SNX33, SPTAN1, SPTBN1, SREBF2, STRN4, SUPT6H, SURF4, SYDE1,
TAOK2, TBC1D16, TBC1D9B, TEAD1, TIMP2, TM9SF4, TMEM184B, TMEM63B, TNPO2, TRIM28, TRIO, TRRAP, TSPAN9, TTYH3, U2AF2, UBA1, UBFD1, UBR4, UPF1, USP5, WWC2, YAP1, ZC3H7B, ZDHHC5, ZNF664

Gene list: Crouzon syndrome
